Gene set: 17970077-Table4
Species: Homo sapiens
Database: Harmonizome dataset GeneSigDB Published Gene Signatures
Study: PMID:17970077
Link: http://genesigdb.org/genesigdb/signaturedetail.jsp?signatureId=17970077-Table4
Set type: PubMedID
Association: gene-PubMedID associations by PubMedID of publication reporting gene signature
Measurement: association by data aggregation

Genes (24):
- AIF1 (allograft inflammatory factor 1)
- AKT1 (AKT serine/threonine kinase 1)
- CD22 (CD22 molecule)
- CD47 (CD47 molecule)
- CD83 (CD83 molecule)
- COL6A1 (collagen type VI alpha 1 chain)
- CSRP1 (cysteine and glycine rich protein 1)
- CX3CR1 (C-X3-C motif chemokine receptor 1)
- CYP2F1 (cytochrome P450 family 2 subfamily F member 1)
- HLA-A (major histocompatibility complex, class I, A)
- HLA-DQB1 (major histocompatibility complex, class II, DQ beta 1)
- IDH2 (isocitrate dehydrogenase (NADP(+)) 2)
- JUNB (JunB proto-oncogene, AP-1 transcription factor subunit)
- LGALS1 (galectin 1)
- MLANA (melan-A)
- MYH9 (myosin heavy chain 9)
- NCKAP1L (NCK associated protein 1 like)
- NIPAL3 (NIPA like domain containing 3)
- PI3 (peptidase inhibitor 3)
- PTPN12 (protein tyrosine phosphatase non-receptor type 12)
- RCAN2 (regulator of calcineurin 2)
- SERPINE1 (serpin family E member 1)
- TIGD1 (tigger transposable element derived 1)
- TOMM34 (translocase of outer mitochondrial membrane 34)
